vacuole
Homo sapiens, Harmonizome dataset GeneRIF Biological Term Annotations

A closed structure, found only in eukaryotic cells, that is completely surrounded by unit membrane and contains liquid material. Cells contain one or several vacuoles, that may have different functions from each other. Vacuoles have a diverse array of functions. They can act as a storage organelle for nutrients or waste products, as a degradative compartment, as a cost-effective way of increasing cell size, and as a homeostatic regulator controlling both turgor pressure and pH of the cytosol. (Gene Ontology, GO_0005773)

Set type: biological term
Association: gene-biological term associations from literature-supported statements describing functions of genes
Measurement: association by literature curation

Genes (25):
TP53, GNE, RAB43, RHOA, SULF2, TLR8, HTN3, CCZ1, RAB30, CLN3, SULF1, MIR210, SPATA18, VMP1, VPS41, VEGFA, MAN2B1, RAB14, ACTA1, PPP3CA, IGF1, PIK3CA, CDC42, VAMP7, BAK1
